Organism: Homo sapiens
Source: Probes & Drugs

Targets (5):
- CCR6 (C-C motif chemokine receptor 6): biochemical pActivity 4.81
- HPGD (15-hydroxyprostaglandin dehydrogenase): biochemical pActivity 4.9
- LMNA (lamin A/C): biochemical pActivity 4.85
- MAPK1 (mitogen-activated protein kinase 1): biochemical pActivity 4.9
- MAPT (microtubule associated protein tau): biochemical pActivity 5.28

Compound: PD148620
